# autosomal recessive nonsyndromic deafness 109

Organism: Xenopus laevis
Source: Alliance of Genome Resources disease annotations
Evidence codes: IEA electronic annotation

An autosomal recessive nonsyndromic deafness characterized by bilateral congenital severe to profound sensorineural hearing loss and vestibular dysplasia without balance or movement issues that has material basis in homozygous or compound heterozygous mutation in the ESRP1 gene on chromosome 8q22.1.

Associated genes (2):
- esrp1.L (epithelial splicing regulatory protein 1 L homeolog): implicated via orthology, IEA based on ESRP1 (Hsa)
- esrp1.S (epithelial splicing regulatory protein 1 S homeolog): implicated via orthology, IEA based on ESRP1 (Hsa)

Identifier: DOID:0111639
Synonyms: autosomal recessive deafness-109; DFNB109; ESRP1-related condition; HEARING LOSS, AUTOSOMAL RECESSIVE 109
Parent terms: is a autosomal recessive nonsyndromic deafness
